Transcription factor: ZNF300 (zinc finger protein 300)
Species: Homo sapiens
Database: ChEA3 tissue library, pancreas
Content: genes co-expressed with the factor in samples of this tissue

Co-expressed genes (300):
EPHA4, UHRF2, PGAP1, DRC11, SMURF2, CUBN, ALDH7A1, ERI1, DNER, MOK, PTX3, IGF2BP3, RP11-331H2.4, CCDC71L, LOC102724560, ANKRD50, LIPA, AC018641.7, ERMP1, MTCYBP21, PHLDB2, FEZ2, ABCC2, CCDC68, SLC16A1,
AK4P3, CLDN11, TXLNG, ABCA10, NFU1P2, IFNGR2, EREG, SERPINB9, SGK1, HTR7P1, VN1R51P, RP11-123M21.2, SHC3, UGT1A12P, SEMA3A, RAP2B, IL27RA, PPIAP19, SH3TC2, ERCC6, FAM220CP, OSR1, CCT7P2, CTPS2, TPTE2P6,
RP11-96J15.1, TRIM55, EIF2S3, RP11-294L11.1, FMNL2, SLC39A10, GAPDHP14, GART, DOCK11, NUDT21, WARS1, CAPRIN2, DLG1, RP11-599J14.2, HTR6, AC009487.6, AC011290.5, ZNF861P, GPAT3, AC064850.4, SLC38A2, CALB2, DESI2, H2AP, NBPF7P,
FAM86GP, AC096582.9, USP10, ADGRG6, IQCJ, TPRG1, NMT2, FSD1, PSPC1P1, RP11-329A14.1, ZNF280A, CADM2, ADARB1, SPRY2, NBPF2P, RAET1K, MTND5P1, BRINP3, MRPS36P5, PDGFC, RSPO4, RBBP7, SRGN, THSD1, EEF1A1P16,
RP11-864G5.1, PDHA1, AC012512.1, F2R, DDX47, GABRD, PKD1L1, HNRNPH1, RP11-216L13.17, NKX2-5, CGREF1, GNRH1, MTND6P21, RP11-545J16.1, PHB2, DPYD, NT5E, CDC20P1, KLHL10, PDIA5, SLCO1B3, GS1-393G12.13, CDC23, ZNF217, COL6A4P1,
SEMA3C, SLC35B4, SEMA3D, NUP160, NPM1P24, PODXL, CCDC190, UBE2E3, HOXB9, ICAM5, ULBP1, COLGALT1, HACD2, AKR1C6P, RP11-339B21.8, NLN, CCDC39, NR2F1, CEP170P1, SPRY4, MB21D2, RP11-573D15.1, NUF2, TRBV13, CHEK2,
RGMB, PDE10A, PTCD3, RYK, AC024937.4, DENND10P1, ISM2, AMMECR1, EEF1E1P1, SMARCD2, FAM86JP, MAK16, UAP1, RTTN, TMEM209, LANCL1, RBMX, PRDM8, GEMIN5, TUBB4A, CYP11A1, HNRNPA1P49, RPSAP22, PPP2R2A, PLBD1,
KCTD9, NEMP2, CEP170, PYGL, SPTLC1P1, RP11-521C10.1, RP11-551L14.7, ENO1P4, EDRF1, ANTXR2, PTPRF, GFM2, RP11-843B15.3, YARS2, JADE3, WRN, NAE1, ERCC3, RP11-251G23.2, FAM86FP, SMS, SFRP1, CCNG1, PDPR, GTF2H3,
COLEC10, ULBP3, RP11-153M3.1, NUP205, MBTPS2, RP11-114H23.3, RGS4, RP11-64C12.3, ACOX2, RFC3, HSPD1P1, CTD-2583A14.9, DONSON, TMEM170A, PDHX, CDCA2, STK17A, DHX33, PLK2, CLDN20, PABPC1P2, MAT2A, MCM6, IGKV1OR-2, SLC7A6,
NPM1P9, HCN1, ZKSCAN8P1, LDHBP3, PAXBP1, ACOT9, GMPS, HNRNPA1P59, ERCC1, PAICSP4, NSMAF, GPX1P1, OGFOD1, LRRC40, POLR3D, ADAM10, C1GALT1C1L, PHF6, SEC23A, EEF1A1P32, MRPL30, BTN2A3P, HNRNPCP2, RP11-22B23.2, RP11-550F7.1,
RRP1B, STMN3, WNT8B, EEF1A1P42, SLCO1B7, CBY2, RP11-575G13.2, PMPCA, KRT8P14, ENTR1, EFTUD2, RP11-312J18.5, DLX1, ASIC1, ADAM11, ALG1L13P, RP11-520B13.8, SASS6, RP11-756A22.7, C6orf120, WDR35, ADAM17, RP11-178C3.8, CCDC117, ZFP90,
PRNP, RP11-551L14.8, RAB27B, NIP7, RP11-761N21.2, FERP1, CYB5B, AC097711.1, EZH2, AC010091.1, IL9R, RP11-781E19.1, MT-CO3, LRRC8D, YY2, AC005019.2, DCAF4, SRPK1, HMGCR, PPT2, RFWD3, MRPS9, RP11-219A15.1, HNRNPA1P10, DDR2
